# rRNA methyltransferase activity

Organism: Rattus norvegicus
Source: Gene Ontology annotations
Aspect: molecular function
Evidence codes: IBA biological aspect of ancestor; IEA electronic annotation; ISO sequence orthology

Catalysis of the transfer of a methyl group from S-adenosyl-L-methionine to a nucleoside residue in an rRNA molecule. The methyl group can be transfered to the nucleobase or to the ribose group of the nucleoside.

Genes annotated directly (4):
- Fbl (fibrillarin rRNA 2'-O-methyltransferase): enables, IBA
- Ftsj3 (FtsJ RNA 2'-O-methyltransferase 3): enables, IEA
- Nsun4 (NOP2/Sun RNA methyltransferase 4): enables, IEA; ISO
- Fbll1 (fibrillarin like rRNA 2'-O-methyltransferase 1): enables, IBA

Further genes annotated to more specific terms (18):
- Alg9 (ALG9, alpha-1,2-mannosyltransferase)
- Bud23 (BUD23, rRNA methyltransferase and ribosome maturation factor)
- Dimt1 (DIM1 rRNA methyltransferase and ribosome maturation factor)
- Emg1 (EMG1 N1-specific pseudouridine methyltransferase)
- Mettl15 (methyltransferase 15, mitochondrial 12S rRNA N4-cytidine)
- Mettl5 (methyltransferase 5, N6-adenosine)
- Mrm1 (mitochondrial rRNA methyltransferase 1)
- Mrm2 (mitochondrial rRNA methyltransferase 2)
- Mrm3 (mitochondrial rRNA methyltransferase 3)
- Nop2 (NOP2 nucleolar protein)
- Nsun2 (NOP2/Sun RNA methyltransferase 2)
- Nsun5 (NOP2/Sun RNA methyltransferase 5)
- Nsun6 (NOP2/Sun RNA methyltransferase 6)
- Rrp8 (ribosomal RNA processing 8)
- Spout1 (SPOUT domain containing methyltransferase 1)
- Tfb1m (transcription factor B1, mitochondrial)
- Tfb2m (transcription factor B2, mitochondrial)
- Zcchc4 (zinc finger CCHC-type containing 4)

Identifier: GO:0008649
Parent terms: is a RNA methyltransferase activity; is a S-adenosylmethionine-dependent methyltransferase activity; is a catalytic activity, acting on a rRNA
Child terms with annotated genes: rRNA (adenine) methyltransferase activity (6); rRNA (cytosine) methyltransferase activity (6); rRNA (guanine) methyltransferase activity (4); rRNA (uridine) methyltransferase activity (4); rRNA (pseudouridine) methyltransferase activity (1)
